# Mucin Hyperproduction in Goblet and Mucous Cells

Organism: Homo sapiens
Source: Enrichr library Elsevier Pathway Collection
Set type: genes taking part in a curated pathway
Resource: http://www.transgene.ru/disease-pathways/

Genes (54):
IL1R1, MAP3K1, NFKBIA, IL13RA2, IRAK4, TRAF6, TLR2, TIRAP, MAP3K7, IL1RAP, IKBKE, JAK2, IRAK1, FOXA2, TRADD, STAT6, MAP2K3, JAK1, RAF1, MUC5AC, TLR5, GRB2, EGFR, MAP2K4, MAP2K7,
MAP2K6, TNF, TNFRSF1A, TICAM1, MAPK8, TGFA, TICAM2, SOS1, IL1B, EGF, STAT3, MAP2K2, MAP2K1, TLR4, MYD88, MUC5B, SHC1, TNFRSF1B, ADAM17, MAPK1, IL4, IL13RA1, IL4R, ELANE, HIF1A,
TRAF2, IL13, TYK2, SP1
